# positive regulation of G protein-coupled receptor signaling pathway

Organism: Drosophila melanogaster
Source: Gene Ontology annotations
Aspect: biological process
Evidence codes: IDA direct assay

Any process that activates or increases the frequency, rate or extent of G protein-coupled receptor signaling pathway activity.

Genes annotated directly (2):
- Polr3I (RNA polymerase III subunit I): involved in, IDA PMID:15781884
- sun (stunted): involved in, IDA PMID:15133470

Further genes annotated to more specific terms (6):
Acp26Aa, foxo, Oct-TyrR, TfAP-2, twz, TyrR

Identifier: GO:0045745
Synonyms: positive regulation of G protein coupled receptor protein signaling pathway; positive regulation of G protein coupled receptor protein signalling pathway; positive regulation of G-protein coupled receptor protein signaling pathway; positive regulation of G-protein coupled receptor protein signalling pathway; positive regulation of G-protein-coupled receptor protein signaling pathway; positive regulation of G-protein-coupled receptor protein signalling pathway
Parent terms: is a regulation of G protein-coupled receptor signaling pathway; is a positive regulation of signal transduction
Regulates: positively regulates G protein-coupled receptor signaling pathway
Child terms with annotated genes: positive regulation of phospholipase C-activating G protein-coupled receptor signaling pathway (2); positive regulation of octopamine or tyramine signaling pathway (4)
